# regulation of prostatic bud formation

Organism: Rattus norvegicus
Source: Gene Ontology annotations
Aspect: biological process
Evidence codes: ISO sequence orthology

Any process that modulates the rate, frequency, or extent of prostatic bud formation, the morphogenetic process in which a region of the fetal urogenital sinus epithelium is specified to become the prostate, resulting in prostate bud outgrowth.

Genes annotated directly (2):
- Ar (androgen receptor): acts upstream of or within, ISO
- Shh (sonic hedgehog signaling molecule): acts upstream of or within, ISO

Further genes annotated to more specific terms (4):
- Bmp7 (bone morphogenetic protein 7)
- Wnt5a (Wnt family member 5A)
- Bmp4 (bone morphogenetic protein 4)
- Sulf1 (sulfatase 1)

Identifier: GO:0060685
Parent terms: is a regulation of animal organ formation; is a regulation of morphogenesis of a branching structure; is a regulation of morphogenesis of an epithelium; is a regulation of reproductive process
Regulates: regulates prostatic bud formation
Child terms with annotated genes: prostate induction (1); negative regulation of prostatic bud formation (4)
